Phenotype: Fractured forearm bone
Species: Homo sapiens
Database: Human Phenotype Ontology gene annotations
Description: Bone fracture in the radius, ulna, or wrist.
Identifier: HP:0003961
Synonyms: Broken forearm; Fracture of the forearm; Fractured forearm bones
Parent terms: is a Bone fracture; is a Abnormal forearm bone morphology
Child terms with annotated genes: Fractured radius (1)

Genes with this phenotype in their diseases (1):
- SLC13A1 (solute carrier family 13 member 1): hyposulfatemia with skeletal dysplasia (OMIM:621654, 1/1)

Further genes annotated to more specific terms (1):
TAPT1
